Organism: Homo sapiens
Source: IntOGen compendium of mutational cancer drivers

Drivers (28):
- ALK (ALK receptor tyrosine kinase): activating, (15% of 13 samples, STJUDE_WGS_R_NB_2018); (12% of 48 samples, STJUDE_WGS_D_NB_2018); 3 more
- ATRX (ATRX chromatin remodeler): loss of function, (10% of 48 samples, STJUDE_WGS_D_NB_2018); (2% of 186 samples, OTHER_WXS_NBL_SCIENCE_COLOGNE_2018); 1 more
- BCORL1 (BCL6 corepressor like 1): loss of function, (2% of 186 samples, OTHER_WXS_NBL_SCIENCE_COLOGNE_2018); (4% of 47 samples, PEDCBIOP_WXS_NBL_PRY)
- CHD4 (chromodomain helicase DNA binding protein 4): activating, (4% of 48 samples, STJUDE_WGS_D_NB_2018)
- DOT1L (DOT1 like histone lysine methyltransferase): loss of function, (2% of 186 samples, OTHER_WXS_NBL_SCIENCE_COLOGNE_2018)
- ERBB3 (erb-b2 receptor tyrosine kinase 3): loss of function, (6% of 48 samples, STJUDE_WGS_D_NB_2018)
- ETV4 (ETS variant transcription factor 4): activating, (15% of 13 samples, STJUDE_WGS_R_NB_2018)
- FBLN2 (fibulin 2): activating, (2% of 212 samples, TARGET_WGS_NBL_US)
- FBN2 (fibrillin 2): loss of function, (3% of 212 samples, TARGET_WGS_NBL_US)
- FLT4 (fms related receptor tyrosine kinase 4): activating, (23% of 13 samples, STJUDE_WGS_R_NB_2018)
- KMT2D (lysine methyltransferase 2D): activating, (1% of 212 samples, TARGET_WGS_NBL_US)
- LRP1B (LDL receptor related protein 1B): activating, (2% of 212 samples, TARGET_WGS_NBL_US)
- MED12 (mediator complex subunit 12): activating, (4% of 48 samples, STJUDE_WGS_D_NB_2018)
- MSI2 (musashi RNA binding protein 2): loss of function, (1% of 212 samples, TARGET_WGS_NBL_US)
- MYCN (MYCN proto-oncogene, bHLH transcription factor): activating, (1% of 212 samples, TARGET_WGS_NBL_US)
- MYH9 (myosin heavy chain 9): activating, (1% of 212 samples, TARGET_WGS_NBL_US)
- MYO5A (myosin VA): activating, (4% of 48 samples, STJUDE_WGS_D_NB_2018)
- NCOR1 (nuclear receptor corepressor 1): activating, (4% of 48 samples, STJUDE_WGS_D_NB_2018)
- NF1 (neurofibromin 1): loss of function, (4% of 48 samples, STJUDE_WGS_D_NB_2018); (1% of 212 samples, TARGET_WGS_NBL_US)
- PRDM2 (PR/SET domain 2): loss of function, (1% of 212 samples, TARGET_WGS_NBL_US)
- PRUNE2 (prune homolog 2 with BCH domain): loss of function, (2% of 212 samples, TARGET_WGS_NBL_US)
- PTPN11 (protein tyrosine phosphatase non-receptor type 11): activating, (3% of 212 samples, TARGET_WGS_NBL_US)
- RANBP2 (RAN binding protein 2): loss of function, (1% of 212 samples, TARGET_WGS_NBL_US)
- SMARCB1 (SWI/SNF related BAF chromatin remodeling complex subunit B1): activating, (4% of 48 samples, STJUDE_WGS_D_NB_2018)
- TNC (tenascin C): activating, (1% of 212 samples, TARGET_WGS_NBL_US)
- TP53 (tumor protein p53): activating, (1% of 186 samples, OTHER_WXS_NBL_SCIENCE_COLOGNE_2018)
- TP63 (tumor protein p63): loss of function, (2% of 212 samples, TARGET_WGS_NBL_US)
- USP6 (ubiquitin specific peptidase 6): activating, (2% of 212 samples, TARGET_WGS_NBL_US)

Gene list: Driver genes in NBL
Parent terms: is a Cancer driver genes, all tumour types
